Factor: NKX6-1 (NK6 homeobox 1)
Species: Homo sapiens
Database: GTRD 20.06
Method: at least one ChIP-seq meta-cluster of the factor in the promoter, -1000 to +100 bp from the transcription start site

Bound genes (37):
- ABCB1 (ATP binding cassette subfamily B member 1)
- ACOT11 (acyl-CoA thioesterase 11)
- ADAP1 (ArfGAP with dual PH domains 1)
- ATP5PDP1 (ATP synthase peripheral stalk subunit d pseudogene 1)
- BARX1 (BARX homeobox 1)
- CD300A (CD300a molecule)
- CLPS (colipase)
- COL6A3 (collagen type VI alpha 3 chain)
- DHX40 (DEAH-box helicase 40)
- DNAH10 (dynein axonemal heavy chain 10)
- EFHC1 (EF-hand domain containing 1)
- ENSG00000197943
- ENSG00000228252
- ENSG00000254702
- ENSG00000256371
- ENSG00000261348
- ENSG00000262352
- ENSG00000274446
- ENSG00000276388
- ENSG00000281855
- FBP2P1 (fructose-bisphosphatase 2 pseudogene 1)
- FBXO38 (F-box protein 38)
- GNPTAB (N-acetylglucosamine-1-phosphate transferase subunits alpha and beta)
- IGFBP6 (insulin like growth factor binding protein 6)
- LINC02251 (long independently transcribed non-coding RNA 2251)
- MFNG (MFNG O-fucosylpeptide 3-beta-N-acetylglucosaminyltransferase)
- MLPH (melanophilin)
- MYG1 (MYG1 exonuclease)
- OTUD7A (OTU deubiquitinase 7A)
- PCGF3 (polycomb group ring finger 3)
- PSMD9 (proteasome 26S subunit, non-ATPase 9)
- RBPJL (recombination signal binding protein for immunoglobulin kappa J region like)
- RN7SL472P (RNA, 7SL, cytoplasmic 472, pseudogene)
- SPACA3 (sperm acrosome associated 3)
- STX8 (syntaxin 8)
- SYCE1 (synaptonemal complex central element protein 1)
- TOM1 (target of myb1 membrane trafficking protein)
